Organism: Homo sapiens
Source: CellMarker 2.0
Tissue: Nose
Condition: normal

Marker genes (1):
- PLK4 (polo like kinase 4): experiment (PMID 35038898)

Cell type: Deuterosomal cell, Nose
Papers: Human Nasal Epithelial Cells Sustain Persistent SARS-CoV-2 Infection In Vitro, despite Eliciting a Prolonged Antiviral Response. mBio 2022 (PMID 35038898)
